acireductone dioxygenase (Ni2+-requiring) activity
Danio rerio, Gene Ontology annotations

Catalysis of the reaction: 1,2-dihydroxy-5-(methylthio)pent-1-en-3-one + O2 = 3-(methylthio)propanoate + CO + formate.

Identifier: GO:0010308
Parent terms: is a oxidoreductase activity, acting on single donors with incorporation of molecular oxygen, incorporation of two atoms of oxygen
Aspect: molecular function
Evidence codes: IEA electronic annotation

Genes annotated directly (1):
- adi1 (acireductone dioxygenase 1): enables, IEA
